Organism: Sus scrofa
Source: Gene Ontology annotations
Aspect: molecular function
Evidence codes: IEA electronic annotation

Genes annotated directly (1):
- RDH11 (retinol dehydrogenase 11): enables, IEA

GO term: aldehyde dehydrogenase (NADP+) activity
Catalysis of the reaction: an aldehyde + NADP+ + H2O = an acid + NADPH + H+.
Identifier: GO:0033721
Parent terms: is a aldehyde dehydrogenase [NAD(P)+] activity
